# abnormal tumor morphology

Organism: Mus musculus
Source: Mouse Genome Informatics, Mammalian Phenotype annotations of single-gene genotypes

any structural anomaly of a given tumor type compared to controls

Genes whose perturbation gives this phenotype (23):
- Cxcr2 (C-X-C motif chemokine receptor 2): Cxcr2<tm1Mwm>/Cxcr2<tm1Mwm> PMID:14978086
- Prf1 (perforin 1 (pore forming protein)): Prf1<tm1Sdz>/Prf1<tm1Sdz> PMID:12093877
- Il12rb2 (interleukin 12 receptor, beta 2): Il12rb2<tm1Jm>/Il12rb2<tm1Jm> PMID:17360466
- Igh (immunoglobulin heavy chain complex): Igh<tm1(Myc)Janz>/Igh<+> PMID:20393505
- Mmp9 (matrix metallopeptidase 9): Mmp9<tm1Tvu>/Mmp9<tm1Tvu> PMID:16397239
- Sf1 (splicing factor 1): Sf1<Gt(pU17)1Teya>/Sf1<+> PMID:17900258
- Apobec3 (apolipoprotein B mRNA editing enzyme, catalytic polypeptide 3): Apobec3<Rfv3-r>/Apobec3<+> PMID:286744
- Msh2 (mutS homolog 2): Msh2<tm1Whl>/Msh2<tm1Whl> PMID:12234974
- Apc (APC, WNT signaling pathway regulator): Apc<tm1.1Alew>/Apc<+> PMID:19248780
- S1pr2 (sphingosine-1-phosphate receptor 2): S1pr2<tm1Ytak>/S1pr2<tm1Ytak> PMID:20068174
- Trp53 (transformation related protein 53): Trp53<tm1Tyj>/Trp53<+> PMID:7922305; Trp53<tm1Glo>/Trp53<tm4Glo> PMID:21285512; Trp53<tm3.1Glo>/Trp53<tm4Glo> PMID:21285512
- Tsc1 (TSC complex subunit 1): Tsc1<tm1Hin>/Tsc1<+> PMID:11438694
- Lats1 (large tumor suppressor): Lats1<tm1Noj>/Lats1<tm1Noj> PMID:23230145
- Arhgef4 (Rho guanine nucleotide exchange factor 4): Arhgef4<tm1Taki>/Arhgef4<tm1Taki> PMID:19897489
- Plau (plasminogen activator, urokinase): Plau<tm1Mlg>/Plau<tm1Mlg> PMID:11059781
- Rhoj (ras homolog family member J): Rhoj<tm1.2Auem>/Rhoj<tm1.2Auem> PMID:24434213
- Plk3 (polo like kinase 3): Plk3<tm1Dai>/Plk3<tm1Dai> PMID:18519666
- Ace (angiotensin I converting enzyme): Ace<tm6Keb>/Ace<tm6Keb> PMID:17525278
- Prdx1 (peroxiredoxin 1): Prdx1<tm1Rave>/Prdx1<+> PMID:12891360
- Hpcal1 (hippocalcin-like 1): Hpcal1<em1Ylzg>/Hpcal1<em1Ylzg> PMID:36438486
- Cav2 (caveolin 2): Cav2<tm1(KOMP)Mbp>/Cav2<tm1(KOMP)Mbp> PMID:25269481
- Ar (androgen receptor): Ar<tm1.1Chc>/Y PMID:17406000
- Fos (Fos proto-oncogene, AP-1 transcription factor subunit): Fos<tm1Pa>/Fos<tm1Pa> PMID:7545543

Further genes annotated to more specific terms (99):
- 5730403I07Rik (RIKEN cDNA 5730403I07 gene)
- A4gnt (alpha-1,4-N-acetylglucosaminyltransferase)
- Acot12 (acyl-CoA thioesterase 12)
- Adam15 (ADAM metallopeptidase domain 15)
- Adam9 (ADAM metallopeptidase domain 9)
- Adamts12 (ADAM metallopeptidase with thrombospondin type 1 motif 12)
- Antxr1 (anthrax toxin receptor 1)
- Anxa1 (annexin A1)
- Arhgap18 (Rho GTPase activating protein 18)
- Arl6ip5 (ADP-ribosylation factor-like 6 interacting protein 5)
- B3gnt6 (UDP-GlcNAc:betaGal beta-1,3-N-acetylglucosaminyltransferase 6)
- B4galt3 (UDP-Gal:betaGlcNAc beta 1,4-galactosyltransferase, polypeptide 3)
- Bub1b (BUB1B, mitotic checkpoint serine/threonine kinase)
- Ccm2l (cerebral cavernous malformation 2-like)
- Ccr2 (C-C motif chemokine receptor 2)
- Cd160 (CD160 antigen)
- Cd226 (CD226 antigen)
- Cd248 (CD248 antigen, endosialin)
- Cd44 (CD44 antigen)
- Cda (cytidine deaminase)
- Cdkn2a (cyclin dependent kinase inhibitor 2A)
- Cxcl16 (C-X-C motif chemokine ligand 16)
- Cybb (cytochrome b-245, beta polypeptide)
- Cygb (cytoglobin)
- Dnajc27 (DnaJ heat shock protein family (Hsp40) member C27)
- Ets2 (Ets proto-oncogene 2, transcription factor)
- Fbln5 (fibulin 5)
- Fbxw7as1 (F-box and WD-40 domain protein 7 antisense transcript 1)
- Fgl1 (fibrinogen-like protein 1)
- Fkbpl (FK506 binding protein-like)
- Fzr1 (fizzy and cell division cycle 20 related 1)
- Gpnmb (glycoprotein (transmembrane) nmb)
- Gpr4 (G protein-coupled receptor 4)
- Gpr68 (G protein-coupled receptor 68)
- Gzma (granzyme A)
- Gzmb (granzyme B)
- H19 (H19, imprinted maternally expressed transcript)
- H2ax (H2A.X variant histone)
- Hcst (hematopoietic cell signal transducer)
- Hdac11 (histone deacetylase 11)
- Hprt1 (hypoxanthine phosphoribosyltransferase 1)
- Icam1 (intercellular adhesion molecule 1)
- Id1 (inhibitor of DNA binding 1, HLH protein)
- Idh2 (isocitrate dehydrogenase 2 (NADP+), mitochondrial)
- Ifnar1 (interferon (alpha and beta) receptor 1)
- Ifnb1 (interferon beta 1, fibroblast)
- Ighg2c (immunoglobulin heavy constant gamma 2C)
- Il1b (interleukin 1 beta)
- Il22ra2 (interleukin 22 receptor, alpha 2)
- Il6ra (interleukin 6 receptor, alpha)
- Itgb3 (integrin beta 3)
- Jcad (junctional cadherin 5 associated)
- Kif15 (kinesin family member 15)
- Kit (Kit proto-oncogene receptor tyrosine kinase)
- Klf10 (Kruppel-like transcription factor 10)
- Klhl22 (kelch-like 22)
- Lag3 (lymphocyte-activation gene 3)
- Layn (layilin)
- Loxl2 (lysyl oxidase-like 2)
- Lrg1 (leucine-rich alpha-2-glycoprotein 1)
- Lyg1 (lysozyme G-like 1)
- Map3k8 (mitogen-activated protein kinase kinase kinase 8)
- Mgat5 (mannoside acetylglucosaminyltransferase 5)
- Mir122 (microRNA 122)
- Mki67 (antigen identified by monoclonal antibody Ki 67)
- Mmp2 (matrix metallopeptidase 2)
- Msi2 (musashi RNA-binding protein 2)
- Muc1 (mucin 1, transmembrane)
- Myct1 (myc target 1)
- Nf2 (neurofibromin 2)
- Nr4a1 (nuclear receptor subfamily 4, group A, member 1)
- Nrp1 (neuropilin 1)
- Paqr3 (progestin and adipoQ receptor family member III)
- Pdcd1 (programmed cell death 1)
- Pdcd1lg2 (programmed cell death 1 ligand 2)
- Pgf (placental growth factor)
- Plcl1 (phospholipase C-like 1)
- Pld1 (phospholipase D1)
- Plg (plasminogen)
- Postn (periostin, osteoblast specific factor)
- Ppargc1a (peroxisome proliferative activated receptor, gamma, coactivator 1 alpha)
- Ptger1 (prostaglandin E receptor 1 (subtype EP1))
- Ptger2 (prostaglandin E receptor 2 (subtype EP2))
- Ptp4a3 (protein tyrosine phosphatase 4a3)
- Qpctl (glutaminyl-peptide cyclotransferase-like)
- Ralgds (ral guanine nucleotide dissociation stimulator)
- Rnf19b (ring finger protein 19B)
- Rras (RAS oncogene related)
- Sell (selectin, lymphocyte)
- Skil (SKI-like proto-oncogene)
- Sparc (secreted acidic cysteine rich glycoprotein)
- Stag1 (STAG1 cohesin complex component)
- Stard13 (StAR related lipid transfer domain containing 13)
- Tgm2 (transglutaminase 2, C polypeptide)
- Ticam1 (TIR domain containing adaptor molecule 1)
- Tnfsf10 (tumor necrosis factor (ligand) superfamily, member 10)
- Tnk2 (tyrosine kinase, non-receptor, 2)
- Trim27 (tripartite motif-containing 27)
- Wdfy4 (WD repeat and FYVE domain containing 4)

Identifier: MP:0003448
Synonyms: abnormal tumour morphology; altered tumor characteristics; altered tumor morphology; altered tumour characteristics; altered tumour morphology
Parent terms: is a abnormal tumor pathology
Child terms with annotated genes: decreased tumor growth/size (64); increased tumor growth/size (50); osseous metaplasia (1)
